GO0010544 negative regulation of platelet activation
Mus musculus, miEAA, miRWalk GO mature

microRNAs (6):
- mmu-miR-31-5p
- mmu-miR-362-5p
- mmu-miR-219a-5p
- mmu-miR-223-3p
- mmu-miR-340-5p
- mmu-miR-150-5p
